Organism: Homo sapiens
Source: Probes & Drugs

Targets (6):
- NPC1 (NPC intracellular cholesterol transporter 1): biochemical pActivity 5.85
- HTR3A (5-hydroxytryptamine receptor 3A): biochemical pActivity 5.48
- HTR3B (5-hydroxytryptamine receptor 3B): biochemical pActivity 5.48
- MEN1 (menin 1): biochemical pActivity 4.65
- RAB9A (RAB9A, member RAS oncogene family): biochemical pActivity 6.15
- KMT2A (lysine methyltransferase 2A): biochemical pActivity 4.65

Compound: PD179883
